modification of postsynaptic actin cytoskeleton
Homo sapiens, Harmonizome dataset SynGO Synaptic Gene Annotations

Set type: biological term
Association: gene-biological terms associations from curated gene annotations
Measurement: association by literature curation

Genes (13):
PFN1 CTNNA2 CFL1 PRSS8 DIXDC1 WASF1 S100G ABI3 ITPKA WASF3 PFN2 SPTB CTTN
